# TG(20:0/22:1(13Z)/24:1(15Z))

Organism: Homo sapiens
Source: Harmonizome dataset HMDB Metabolites of Enzymes
Set type: metabolite
Association: protein-metabolite associations by manual literature curation
Measurement: association by literature curation

Genes (34):
PNLIP, SLC27A1, DGAT1, PLB1, APOB, LPL, LIPG, LIPE, APOE, DGAT2, MOGAT3, APOC3, CD36, APOA5, CPT2, MOGAT2, CEL, PNLIPRP1, CES1, PNPLA4, MOGAT1, MTTP, PNPLA3, PNLIPRP2, APOA1,
LIPA, APOA4, CETP, MGLL, LIPC, LIPF, P4HB, CPT1A, CPT1B

Link: http://www.hmdb.ca/metabolites/HMDB45825
